sarcoidosis
Homo sapiens, DISEASES (Jensen lab), experiments channel; confidence from 1 to 5

A hypersensitivity reaction type IV disease characterized by the growth of collections of inflammatory cells (granulomas) in multiple organs.

Identifier: DOID:11335
Synonyms: Besnier Boeck disease; Besnier Boeck Schaumann Syndrome; Boeck's Disease; Boeck's Sarcoid; Boeck Disease; Boeck Sarcoid
Parent terms: is a lymphoproliferative syndrome; is a hypersensitivity reaction type IV disease

Genes annotated directly: confidence 2, TIGA (14):
- EGFL8 (EGF like domain multiple 8)
- AGPAT1 (1-acylglycerol-3-phosphate O-acyltransferase 1)
- GPSM3 (G protein signaling modulator 3)
- C4B (complement C4B (Chido/Rodgers blood group))
- CYP21A2 (cytochrome P450 family 21 subfamily A member 2)
- PPT2 (palmitoyl-protein thioesterase 2)
- FKBPL (FKBP prolyl isomerase like)
- AGER (advanced glycosylation end-product specific receptor)
- RNF5 (ring finger protein 5)
- ATF6B (activating transcription factor 6 beta)
- NOTCH4 (notch receptor 4)
- TNXB (tenascin XB)
- PRRT1 (proline rich transmembrane protein 1)
- PBX2 (PBX homeobox 2)
